Agrobacterium tumefaciens (strain RS5): curated Gene Ontology annotations
Source: UniProt-GOA
Evidence codes: EXP inferred from experiment

(S)-2-haloacid dehalogenase activity (molecular function, GO:0018784)
- P60527 ((S)-2-haloacid dehalogenase): enables, EXP PMID:9425247
